# TG(15:0/24:1(15Z)/20:3n6)

Organism: Homo sapiens
Source: Harmonizome dataset HMDB Metabolites of Enzymes
Set type: metabolite
Association: protein-metabolite associations by manual literature curation
Measurement: association by literature curation

Genes (34):
- CPT1B (carnitine palmitoyltransferase 1B)
- CPT2 (carnitine palmitoyltransferase 2)
- MOGAT1 (monoacylglycerol O-acyltransferase 1)
- MGLL (monoglyceride lipase)
- APOE (apolipoprotein E)
- PNLIPRP2 (pancreatic lipase related protein 2 (gene/pseudogene))
- APOB (apolipoprotein B)
- LIPF (lipase F, gastric type)
- SLC27A1 (solute carrier family 27 member 1)
- LIPE (lipase E, hormone sensitive type)
- MOGAT3 (monoacylglycerol O-acyltransferase 3)
- APOC3 (apolipoprotein C3)
- LIPG (lipase G, endothelial type)
- APOA4 (apolipoprotein A4)
- APOA5 (apolipoprotein A5)
- DGAT2 (diacylglycerol O-acyltransferase 2)
- MOGAT2 (monoacylglycerol O-acyltransferase 2)
- PNLIPRP1 (pancreatic lipase related protein 1)
- PLB1 (phospholipase B1)
- LPL (lipoprotein lipase)
- P4HB (prolyl 4-hydroxylase subunit beta)
- APOA1 (apolipoprotein A1)
- CETP (cholesteryl ester transfer protein)
- CD36 (CD36 molecule (CD36 blood group))
- DGAT1 (diacylglycerol O-acyltransferase 1)
- PNPLA4 (patatin like domain 4, phospholipase and triacylglycerol lipase)
- LIPA (lipase A, lysosomal acid type)
- PNPLA3 (patatin like domain 3, 1-acylglycerol-3-phosphate O-acyltransferase)
- MTTP (microsomal triglyceride transfer protein)
- CEL (carboxyl ester lipase)
- CES1 (carboxylesterase 1)
- PNLIP (pancreatic lipase)
- LIPC (lipase C, hepatic type)
- CPT1A (carnitine palmitoyltransferase 1A)

Link: http://www.hmdb.ca/metabolites/HMDB43383
